acetate transmembrane transporter activity
Candida albicans SC5314, Gene Ontology annotations

Enables the transfer of acetate from one side of a membrane to the other. Acetate is the 2-carbon carboxylic acid ethanoic acid.

Identifier: GO:0015123
Parent terms: is a monocarboxylic acid transmembrane transporter activity
Aspect: molecular function
Evidence codes: IBA biological aspect of ancestor

Genes annotated directly: enables, IBA (10):
- ATO1 (Ato1p)
- ATO10 (Ato10p)
- ATO2 (Ato2p)
- ATO5 (Ato5p)
- ATO6 (Ato6p)
- ATO7 (Ato7p)
- ATO9 (Ato9p)
- FRP3 (putative ammonium permease)
- FRP5 (Frp5p)
- FRP6 (Frp6p)
